GO term: regulation of acute inflammatory response
Species: Sus scrofa
Database: Gene Ontology annotations
Description: Any process that modulates the frequency, rate, or extent of an acute inflammatory response.
Identifier: GO:0002673
Parent terms: is a regulation of inflammatory response
Regulates: regulates acute inflammatory response
Child terms with annotated genes: Factor XII activation (1); negative regulation of acute inflammatory response (2); positive regulation of acute inflammatory response (7); regulation of acute inflammatory response to antigenic stimulus (3); regulation of fever generation (4)
Aspect: biological process
Evidence codes: IEA electronic annotation; ISS sequence or structural similarity

Genes annotated directly (2):
- DNASE1 (deoxyribonuclease 1): involved in, IEA; ISS PMID:29191910
- DNASE1L3 (deoxyribonuclease 1L3): involved in, IEA

Further genes annotated to more specific terms (11):
- TNFSF11 (TNF superfamily member 11)
- TNF (tumor necrosis factor)
- MIR92A-1 (microRNA mir-92a-1)
- IL6 (interleukin 6)
- INS (insulin)
- PLA2G2D (phospholipase A2 group IID)
- SELENOS (selenoprotein S)
- ZP3 (zona pellucida glycoprotein 3)
- PTGS2 (prostaglandin-endoperoxide synthase 2)
- F12 (coagulation factor XII)
- TNFRSF11A (TNF receptor superfamily member 11a)
